Gene list: Adenomatous Polyps
Species: Homo sapiens
Database: Enrichr library DisGeNET
Set type: genes associated with a disease
Resource: https://www.disgenet.org

Genes (68):
- ABCC1 (ATP binding cassette subfamily C member 1 (ABCC1 blood group))
- ADH1C (alcohol dehydrogenase 1C (class I), gamma polypeptide)
- ALOX5 (arachidonate 5-lipoxygenase)
- APC (APC regulator of Wnt signaling pathway)
- BAAT (bile acid-CoA:amino acid N-acyltransferase)
- BCL10 (BCL10 immune signaling adaptor)
- BCL2 (BCL2 apoptosis regulator)
- BCL2L1 (BCL2 like 1)
- CALR (calreticulin)
- CCAT1 (colon cancer associated transcript 1)
- CD28 (CD28 molecule)
- CD44 (CD44 molecule (IN blood group))
- CDKN2A (cyclin dependent kinase inhibitor 2A)
- CDX2 (caudal type homeobox 2)
- CFLAR (CASP8 and FADD like apoptosis regulator)
- CSNK1D (casein kinase 1 delta)
- CXCL8 (C-X-C motif chemokine ligand 8)
- DEFA5 (defensin alpha 5)
- DNMT3B (DNA methyltransferase 3 beta)
- EIF3A (eukaryotic translation initiation factor 3 subunit A)
- ERBB2 (erb-b2 receptor tyrosine kinase 2)
- ERCC2 (ERCC excision repair 2, TFIIH core complex helicase subunit)
- ERCC5 (ERCC excision repair 5, endonuclease)
- ESR2 (estrogen receptor 2)
- GDF15 (growth differentiation factor 15)
- GPA33 (glycoprotein A33)
- HIC1 (HIC ZBTB transcriptional repressor 1)
- IGF2 (insulin like growth factor 2)
- MARCKSL1 (MARCKS like 1)
- MGMT (O-6-methylguanine-DNA methyltransferase)
- MLH1 (mutL homolog 1)
- MMP13 (matrix metallopeptidase 13)
- MMP7 (matrix metallopeptidase 7)
- MMP9 (matrix metallopeptidase 9)
- MRC1 (mannose receptor C-type 1)
- MSH6 (mutS homolog 6)
- MTHFR (methylenetetrahydrofolate reductase)
- MUC1 (mucin 1, cell surface associated)
- MUC2 (mucin 2, oligomeric mucus/gel-forming)
- MUC5AC (mucin 5AC, oligomeric mucus/gel-forming)
- MUC6 (mucin 6, oligomeric mucus/gel-forming (gene/pseudogene))
- MUTYH (mutY DNA glycosylase)
- NAT2 (N-acetyltransferase 2)
- PLA2G2C (phospholipase A2 group IIC)
- PLG (plasminogen)
- POPDC1 (popeye domain cAMP effector 1)
- PTGS2 (prostaglandin-endoperoxide synthase 2)
- RASSF1 (Ras association domain family member 1)
- RMC1 (regulator of MON1-CCZ1)
- RPE (ribulose-5-phosphate-3-epimerase)
- SFRP2 (secreted frizzled related protein 2)
- SIRT1 (sirtuin 1)
- SLC10A2 (solute carrier family 10 member 2)
- SLC14A2 (solute carrier family 14 member 2)
- SLC26A3 (solute carrier family 26 member 3)
- SRC (SRC proto-oncogene, non-receptor tyrosine kinase)
- SRPX (sushi repeat containing protein X-linked)
- TAS2R38 (taste 2 receptor member 38)
- TGFB1 (transforming growth factor beta 1)
- TIMP1 (TIMP metallopeptidase inhibitor 1)
- TLR9 (toll like receptor 9)
- TP53 (tumor protein p53)
- TRIM21 (tripartite motif containing 21)
- TYMS (thymidylate synthetase)
- UNC5C (unc-5 netrin receptor C)
- UTS2R (urotensin 2 receptor)
- VEGFA (vascular endothelial growth factor A)
- WLS (Wnt ligand secretion mediator)
